MP_ABNORMAL_GERMINAL_CENTER_B_CELL_MORPHOLOGY
Mus musculus, MSigDB 2026.2.Mm, Mammalian Phenotype Ontology

any structural anomaly of a rapidly cycling mature B cell which have downregulated IgD expression and exhibit high levels of binding by peanut agglutinin (PNA), and are involved in T-dependent immune responses; germinal center B cells are found typically in the germinal centers of lymph nodes and spleen

Exact source: MP:0008176

Members (51):
Gt(ROSA)26Sor Ighg1 Il2 Fam72a Ptpn22 Fcgr2b Card11 Batf Tnip1 Dock8 Cd274 Rragc Cd40 Zc3h12c Itk Efhd2 Was Ftx Bcl6 Sh2d1a Tnf Bach2 Tlr7 Galnt1 Zeb1
Clta Arhgef1 Rinl Ltb Tyrobp Map3k14 Il21 Pkn1 Ydjc Ighg2c Pik3cd N4bp1 Mir155 Sik3 Cd84 Icos Tox2 Mir210 Cdh17 S1pr2 Ncf2 Polb Rgs13 Fasl Tnfsf15
Aicda
